# y14

Organism: Homo sapiens
Source: Harmonizome dataset GeneRIF Biological Term Annotations
Set type: biological term
Association: gene-biological term associations from literature-supported statements describing functions of genes
Measurement: association by literature curation

Genes (9):
- STAT3 (signal transducer and activator of transcription 3)
- CASC3 (CASC3 exon junction complex subunit)
- RBM8A (RNA binding motif protein 8A)
- UPF3B (UPF3B regulator of nonsense mediated mRNA decay)
- SRSF1 (serine and arginine rich splicing factor 1)
- EIF4A3 (eukaryotic translation initiation factor 4A3)
- DCP2 (decapping mRNA 2)
- MAGOH (mago homolog, exon junction complex subunit)
- ALYREF (Aly/REF export factor)
